Organism: Homo sapiens
Source: Rat Genome Database disease ontology annotations
Evidence codes: IAGP association of genotype and phenotype

Genes annotated directly (1):
- KRAS (KRas proto-oncogene, GTPase): IAGP from ClinVar; IAGP from OMIM; IAGP from ClinVar PMID:15696205; 2 more

Disease: cardiofaciocutaneous syndrome 2
A cardiofaciocutaneous syndrome that has material basis in heterozygous mutation in the KRAS gene on chromosome 12p12.1.
Identifier: DOID:0111461
Synonyms: CFC2
Parent terms: is a autosomal dominant disease; is a cardiofaciocutaneous syndrome
